# TCMDC-124522

Organism: Homo sapiens
Source: DGIdb

Targets (4):
- ATAD5 (ATPase family AAA domain containing 5): DTC
- NPC1 (NPC intracellular cholesterol transporter 1): DTC
- RAB9A (RAB9A, member RAS oncogene family): DTC
- RACGAP1 (Rac GTPase activating protein 1): DTC
